Organism: Homo sapiens
Source: Enrichr library Rare Diseases AutoRIF ARCHS4 Predictions
Set type: genes associated with a disease
Resource: https://amp.pharm.mssm.edu/geneshot/

Genes (200):
PTBP1, SLC16A3, TRIM25, PBX2, SLC4A2, NUCB1, MED25, NAGLU, TPD52L2, MED15, ARHGEF2, PPP1R9B, SEC61A1, PPP6R1, MYO9B, TMEM63B, SART1, TYK2, SRCAP, PLEKHO2, PPP1R12C, PLXNB2, MOGS, PACSIN2, MGAT1,
ARHGEF11, CLASRP, GRK2, ZYX, SF1, STK40, SRRM2, PIEZO1, BAG6, AMDHD2, NCOR2, ELF4, FURIN, XAB2, TCIRG1, HNRNPL, FLII, UNC93B1, AP5Z1, USP19, DOT1L, TLN1, TNFRSF1A, MAPKAPK2, AKT1,
UPF1, CLCN7, RAB5C, PNPLA6, AP5B1, WDR1, LENG8, EHD1, SZRD1, ZMIZ2, SLC38A10, ZNF710, SUPT6H, FHOD1, AKT1S1, CARM1, TPCN1, TICAM1, ANKRD52, SIRPA, WDR81, TAOK2, RAB35, VASP, ISY1-RAB43,
U2AF2, RUSF1, MINK1, INF2, MAN1B1, CNOT3, CTSZ, SLC15A3, SH3BP1, AP1B1, TNIP1, NOP9, PRKCD, MYH9, STRN4, SBF1, USF2, ANAPC2, NACC1, PLEKHM2, LAMP1, TMEM259, ZSWIM8, TMBIM1, SKIC2,
SMG5, SCAF1, GAA, STXBP2, CHMP4B, MAN2B1, NELFB, ARFGAP1, CD68, ZDHHC5, TGFB1, BAX, EHBP1L1, PHRF1, ATP13A1, ATXN2L, ATXN7L3, TBC1D9B, CHPF2, CLUH, ERF, DCAF15, CAPZB, VAC14, RELB,
CCAR2, ZC3H7B, HNRNPUL1, ZNF865, STAT6, GRINA, RAPGEF1, NFKB2, SRC, TYMP, PPP1R18, SEPTIN9, EML3, IGF2R, PCNX3, SNRNP70, INTS1, FBRS, RXRA, APH1A, GNAI2, TOM1, CLPTM1, INPPL1, HIRA,
TFE3, FCGRT, TNFRSF14, DENND4B, BCL3, DHX38, ABCD1, GRAMD1A, LASP1, PRRC2A, KHSRP, GNB2, NDOR1, KHNYN, SBNO2, KLF16, GAK, SDF4, TGOLN2, LRP10, CDC37, EIF4G1, ACIN1, KDM5C, MGAT4B,
GANAB, MAP3K11, PRKCSH, CTDSP1, CMTR1, ABCC1, ANXA11, CTSD, SYMPK, SLC39A7, GRN, SUPT5H, PARP10, RAVER1, CPSF7, POM121, CAPNS1, DNM2, TMEM127, REXO1, PTPN23, CEBPB, ARAP1, OGFR, PSAP

Gene list: Paget disease of bone familial
